microRNA set: syntaxin-3 binding (GO:0030348)
Species: Mus musculus
Database: miEAA, GO Annotations indirect mature

microRNAs (23):
- mmu-miR-34a-5p
- mmu-miR-758-3p
- mmu-miR-362-3p
- mmu-miR-34b-5p
- mmu-miR-1933-3p
- mmu-miR-453
- mmu-miR-148b-3p
- mmu-miR-3066-5p
- mmu-miR-7a-5p
- mmu-miR-324-3p
- mmu-miR-19b-3p
- mmu-miR-3097-3p
- mmu-miR-17-5p
- mmu-miR-148a-3p
- mmu-miR-329-3p
- mmu-miR-1960
- mmu-miR-223-3p
- mmu-miR-301b-3p
- mmu-miR-717
- mmu-miR-24-3p
- mmu-miR-7b-5p
- mmu-miR-434-3p
- mmu-miR-152-3p
